ZNF319 (zinc finger protein 319)
Homo sapiens, ChEA3 tissue library, osteoblast

Content: genes co-expressed with the factor in samples of this tissue

Co-expressed genes (300):
SUFU, PHETA1, MYPOP, LRFN3, PIP5K1C, TNFRSF1A, NADK, SIN3B, TBKBP1, AHDC1, GPR137, TMEM184B, PI4KB, RANBP10, CNOT12, USP20, ITPKC, PRICKLE3, TECPR2, INTS15, WFS1, RP11-162P23.2, CLPTM1, ARSA, SIX5,
CBX6, HDAC7, BCL9L, PRR12, NUMBL, SRRM3, VSIG10L, LRP10, ERBB2, ATP13A1, CD81, ZFP36L1, ZNF865, SHC1, ZER1, TMEM115, ZBTB22, TFE3, TMEM185A, LDB1, RNF44, NAXD, ATN1, GMIP, TM9SF4,
FAM222B, MAML3, HSD17B1P1, TM6SF2, FBLN5, PLD3, RAB11FIP3, CDIPT, FHIP2B, TRAF1, TMEM161A, DGCR2, ZFP41, BICRA, PGAP3, MINK1, SPATA2, MARVELD1, GRINA, SLC2A10, C19orf44, PRRC2B, FBRS, SETD1B, COL16A1,
TTYH3, MAU2, PSKH1, GGT7, CACFD1, ZNF362, ZDHHC8, PPP1R3F, ZHX2, ADGRA2, YTHDF1, ALG12, SEMA4G, DDR1, DPAGT1, ATP1A1, ZBTB4, TMEM79, GRAMD1A, SIRT3, MGRN1, MGAT4B, ZC3H7B, MGAT1, ZBTB45,
ATXN7L2, WLS, SUSD6, DEXI, WDR6, CTDSP2, MTSS2, NPR2, PNMA8B, SLC12A9, CRAMP1, SLC61A1, PISD, BCORL1, FGD1, ZNF512B, MEIS3, BRD4, STARD3, TMEM129, IGFBP4, VPS39, TPRA1, SPHK2, SLC22A17,
CEL, ZFP36, CRTC1, SYNGAP1, SLC35E2B, LPAR2, PDE4A, ENTREP3, COL27A1, THRA, TMEM25, BCL6, STK36, SDF4, ZNF384, ATXN7L3, ECE1, FBRSL1, TSC22D4, TMEM259, CBLN3, AC234582.2, TMEM98, CNNM3, DLG4,
RBPMS, CUEDC1, RAB11B, ZFAND3, AMPD2, RUSF1, ZC3H3, ZNF764, PBX2, CCDC120, ADHFE1, BCRP1, TBC1D13, SDC3, ANGEL1, IRF2BPL, SLC45A1, CLIP3, SYVN1, OS9, CCDC102A, DUSP8P5, NPDC1, MAN2B1, ZFTRAF1,
SH2B1, ZNF174, KMT2D, ZCCHC3, OPRL1, LRRC41, RGCC, TMEM8B, NISCH, CTF1, CSNK1D, POR, LRRC75B, ABHD16A, ZFPM1, TOB2, TM9SF1, ARHGEF25, MLLT1, AGAP3, CREBBP, WIZ, RTL8C, FKRP, CD248,
TRPV4, SGSH, GGA3, SRC, PLXNB1, DGAT1, CLDN15, CRELD1, PTK2B, LRRC24, MBD1, PRPF40B, NUCB1, SYPL2, MARK2, SLC75A1, TMEM240, SOCS1, PPP1R9B, METTL25B, KMT2B, GRN, SLC7A6OS, FBXO31, FBLN1,
FBXO6, SSH3, WBP1L, WDTC1, ATG4B, KIFC2, GORASP1, PIK3R2, PRR5, EML3, BRD3, FAM20C, ENGASE, UNC119B, SEMA6C, FAM234A, RP5-1187M17.10, EDNRB, BAZ2A, SLC39A13, CBARP, CES4A, CMTM3, TESK1, ADAM33,
PRICKLE4, MEGF8, COL1A1, VPS9D1, PTK7, FBXL12, CD151, BEX4, AC112229.1, UBE2H, SLC26A11, MTHFSD, ZNF703, C15orf62, TPCN1, PEX6, RAMP1, AGRN, CLU, FBLN2, ANKRD34A, CLSTN3, CHKB-CPT1B, TAB1, GTF2IRD1,
TNRC18, CSDC2, ZNF862, RXRB, ABCF3, SLC2A9, GAA, MAP2K5, RERE, SLC26A6, SMPDL3A, MSL1, KDM6B, ANKRD24, AC004951.5, CSF1, PTPN23, PILRA, BOC, NCDN, MAB21L1, PNPLA6, SPRY1, MOB3C, ZBTB7A
